class I DNA-(apurinic or apyrimidinic site) endonuclease activity
Arabidopsis thaliana, Gene Ontology annotations

Catalysis of the cleavage of an AP site 3' of the baseless site by a beta-lyase mechanism, leaving an unsaturated aldehyde, termed a 3'-(4-hydroxy-5-phospho-2-pentenal) residue, and a 5'-phosphate.

Identifier: GO:0140078
Synonyms: AP site-DNA 5'-phosphomonoester-lyase activity; class I DNA-(apurinic or apyrimidinic site) lyase activity; DNA-(apurinic or apyrimidinic site) 5'-phosphomonoester-lyase activity; DNA-(apurinic or apyrimidinic site) lyase activity
Parent terms: is a DNA-(apurinic or apyrimidinic site) endonuclease activity; is a carbon-oxygen lyase activity
Aspect: molecular function
Evidence codes: EXP inferred from experiment; IEA electronic annotation

Genes annotated directly (1):
- DML1 (demeter-like 1): enables, EXP PMID:25240767; IEA

Genes annotated directly: enables, IEA (4):
ATNTH1, MMH-1, NTH2, OGG1
